# Dbp (D site albumin promoter binding protein)

Organism: Mus musculus
Source: RegNetwork

Targets (11):
Bmal1 Clock Gtf2h2 Hlf Jdp2 Kmt2a Npas2 Nr1d2 Per2 Sirt1 Tef
